# ARHGAP28

Organism: Homo sapiens
Source: miEAA, miRTarBase mature

microRNAs (3):
- hsa-miR-196a-5p
- hsa-miR-98-5p
- hsa-miR-124-3p
